filamin binding
Mus musculus, Gene Ontology annotations

Binding to a filamin, any member of a family of high molecular mass cytoskeletal proteins that crosslink actin filaments to form networks and stress fibers. Filamins contain an amino-terminal alpha-actinin-like actin binding domain, which is followed by a rod-domain composed of 4 to 24 100-residue repetitive segments including a carboxy-terminal dimerization domain.

Identifier: GO:0031005
Synonyms: filamin C binding; filamin-B binding
Parent terms: is a cytoskeletal protein binding
Aspect: molecular function
Evidence codes: IBA biological aspect of ancestor; IDA direct assay; IEA electronic annotation; ISO sequence orthology; ISS sequence or structural similarity

Genes annotated directly (9):
- Crmp1 (collapsin response mediator protein 1): enables, IEA; ISO
- Dpysl3 (dihydropyrimidinase-like 3): enables, IEA; ISO
- Fblim1 (filamin binding LIM protein 1): enables, ISS; IBA; IEA; ISO
- Hspb7 (heat shock protein family B (small) member 7): enables, IDA PMID:10593960
- Micall2 (MICAL-like 2): enables, IDA PMID:23890175; IEA; ISO
- Rflna (refilin A): enables, IDA PMID:24436304; IEA; IBA
- Rflnb (refilin B): enables, IEA; ISO; IBA
- Smad4 (SMAD family member 4): enables, ISO; IEA
- Synpo2 (synaptopodin 2): enables, IEA; ISO

Genes annotated directly: enables, ISO (7):
- Ceacam1 (CEA cell adhesion molecule 1)
- Nebl (nebulette)
- Tmem67 (transmembrane protein 67)
- Dpysl4 (dihydropyrimidinase-like 4)
- Pdlim2 (PDZ and LIM domain 2)
- Xirp1 (xin actin-binding repeat containing 1)
- Ceacam2 (CEA cell adhesion molecule 2)
